Organism: Homo sapiens
Source: Human Phenotype Ontology gene annotations

Genes with this phenotype in their diseases (164):
- INTS1 (integrator complex subunit 1): neurodevelopmental disorder with cataracts, poor growth, and dysmorphic facies (OMIM:618571, 2/5)
- KMT2B: intellectual developmental disorder, autosomal dominant 68 (OMIM:619934, 1/9)
- MTHFS: neurodevelopmental disorder with microcephaly, epilepsy, and hypomyelination (OMIM:618367, 1/2)
- TMEM237 (transmembrane protein 237): Meckel syndrome (ORPHA:564, frequent)
- B9D1: Meckel syndrome (ORPHA:564, frequent)
- PTH1R: Metaphyseal chondrodysplasia, Jansen type (ORPHA:33067, occasional)
- DTYMK: neurodegeneration, childhood-onset, with progressive microcephaly (OMIM:619847, 1/2)
- ATP7A: Menkes disease (ORPHA:565, frequent)
- DOT1L: Nil-Deshwar neurodevelopmental syndrome (OMIM:621265, 1/9)
- TAFAZZIN: Barth syndrome (ORPHA:111, frequent); Barth syndrome (OMIM:302060, 1/1)
- RSPO2: Tetraamelia-multiple malformations syndrome (ORPHA:3301, frequent)
- MAP2K2: Cardiofaciocutaneous syndrome (ORPHA:1340, very frequent)
- TCTN1: Meckel syndrome (ORPHA:564, frequent)
- HDAC9: auriculocondylar syndrome 4 (OMIM:620457, 8/10)
- STAG2: Mullegama-Klein-Martinez syndrome (OMIM:301022)
- SON: ZTTK syndrome (OMIM:617140, 2/8); ZTTK syndrome (ORPHA:500150, occasional)
- SLC37A4: Glycogen storage disease due to glucose-6-phosphatase deficiency type Ib (ORPHA:79259, frequent)
- SOX11: intellectual developmental disorder with microcephaly and with or without ocular malformations or hypogonadotropic hypogonadism (OMIM:615866, 2/2)
- UFC1: neurodevelopmental disorder with spasticity and poor growth (OMIM:618076, 1/8)
- LARS1: infantile liver failure syndrome 1 (OMIM:615438, occasional)
- ESAM: neurodevelopmental disorder with intracranial hemorrhage, seizures, and spasticity (OMIM:620371, 1/1)
- DPYD: 1p21.3 microdeletion syndrome (ORPHA:293948, frequent)
- TMEM231: Meckel syndrome (ORPHA:564, frequent)
- IER3IP1: microcephaly, epilepsy, and diabetes syndrome 1 (OMIM:614231)
- TCTN3: Meckel syndrome (ORPHA:564, frequent)
- MKS1: Meckel syndrome (ORPHA:564, frequent)
- TMEM67: Meckel syndrome (ORPHA:564, frequent)
- WDR26: Intellectual disability-seizures-abnormal gait-facial dysmorphism syndrome (ORPHA:513456, very frequent); Skraban-Deardorff syndrome (OMIM:617616, 11/13)
- CREBBP: Menke-Hennekam syndrome 1 (OMIM:618332, 7/24)
- AIP (AHR interacting HSP90 co-chaperone): Acromegaly (ORPHA:963, very frequent)
- FBXO11: intellectual developmental disorder with dysmorphic facies and behavioral abnormalities (OMIM:618089, 2/20)
- FASTKD5: (OMIM:621431, 1/3)
- PAN2: developmental delay with variable cardiac and renal congenital anomalies and dysmorphic facies (OMIM:621384, 1/1)
- GNAS (GNAS complex locus): pseudopseudohypoparathyroidism (OMIM:612463); pseudohypoparathyroidism type 1C (OMIM:612462); Pseudohypoparathyroidism type 1A (ORPHA:79443, frequent); 3 more
- AFF4: Cognitive impairment-coarse facies-heart defects-obesity-pulmonary involvement-short stature-skeletal dysplasia syndrome (ORPHA:444077, occasional)
- TCTN2: Meckel syndrome (ORPHA:564, frequent)
- IARS1: growth retardation, intellectual developmental disorder, hypotonia, and hepatopathy (OMIM:617093, 2/4); Growth delay-intellectual disability-hepatopathy syndrome (ORPHA:541423, occasional)
- IFT52 (intraflagellar transport 52): short-rib thoracic dysplasia 16 with or without polydactyly (OMIM:617102, 1/1)
- OCRL: Oculocerebrorenal syndrome of Lowe (ORPHA:534, frequent)
- VPS33A: Mucopolysaccharidosis-like syndrome with congenital heart defects and hematopoietic disorders (ORPHA:505248, occasional)
- CCDC88A: PEHO-like syndrome (OMIM:617507, 3/3)
- ACTG1: Baraitser-Winter cerebrofrontofacial syndrome (ORPHA:2995, very frequent)
- FGF3: Otodental syndrome (ORPHA:2791, frequent)
- TCF4: Pitt-Hopkins syndrome (OMIM:610954); Pitt-Hopkins syndrome (ORPHA:2896, very frequent)
- TGDS: Catel-Manzke syndrome (OMIM:616145, 1/5); Pierre-Robin sequence-Manzke dysostosis-clinodactyly of the index finger syndrome (ORPHA:1388, frequent)
- PIGN: Multiple congenital anomalies-hypotonia-seizures syndrome (ORPHA:280633, occasional)
- ARID2: Coffin-Siris syndrome 6 (OMIM:617808, 1/1)
- AGL: Glycogen storage disease due to glycogen debranching enzyme deficiency (ORPHA:366, very frequent)
- DDB1: White-Kernohan syndrome (OMIM:619426, 5/8)
- MAP2K1: Cardiofaciocutaneous syndrome (ORPHA:1340, very frequent)
- GNAI3: Auriculocondylar syndrome (ORPHA:137888, frequent)
- PCNT: Microcephalic osteodysplastic primordial dwarfism type II (ORPHA:2637, frequent)
- WNT3: Tetraamelia-multiple malformations syndrome (ORPHA:3301, frequent)
- CEP290: Meckel syndrome (ORPHA:564, frequent)
- B9D2: Meckel syndrome (ORPHA:564, frequent)
- FBN1: geleophysic dysplasia 2 (OMIM:614185)
- PIGB: developmental and epileptic encephalopathy, 80 (OMIM:618580)
- SNX14: Intellectual disability-coarse face-macrocephaly-cerebellar hypotrophy syndrome (ORPHA:397709, occasional)
- PCLO: pontocerebellar hypoplasia type 3 (OMIM:608027)
- TMEM107: Meckel syndrome (ORPHA:564, frequent)
- WAC: Facial dysmorphism-developmental delay-behavioral abnormalities syndrome due to 10p11.21p12.31 microdeletion (ORPHA:284169, frequent); DeSanto-Shinawi syndrome due to WAC point mutation (OMIM:616708)
- TECPR2: Hereditary sensory and autonomic neuropathy due to TECPR2 mutation (ORPHA:320385, frequent)
- HRAS: Costello syndrome (OMIM:218040); Costello syndrome (ORPHA:3071, frequent); large congenital melanocytic nevus (OMIM:137550)
- IFT140: Cranioectodermal dysplasia 5 (OMIM:621180, 3/4); short-rib thoracic dysplasia 9 with or without polydactyly (OMIM:266920, 1/1)
- SEL1L: neurodevelopmental disorder with hypotonia, poor growth, dysmorphic facies, and agammaglobulinemia (OMIM:621068, 3/4)
- EP300: Menke-Hennekam Syndrome 2 (OMIM:618333, 1/2)
- SIM1: 6q16 microdeletion syndrome (ORPHA:171829, frequent)
- SETD1B: intellectual developmental disorder with seizures and language delay (OMIM:619000, 1/2)
- KMT2E: O'Donnell-Luria-Rodan syndrome (OMIM:618512)
- BICRA: Coffin-Siris syndrome 12 (OMIM:619325, 2/12)
- MYT1L: MYT1L-related developmental delay-intellectual disability-obesity syndrome (ORPHA:647799, frequent)
- ACTB: Baraitser-Winter cerebrofrontofacial syndrome (ORPHA:2995, very frequent)
- TBX4: Tetraamelia-multiple malformations syndrome (ORPHA:3301, frequent)
- SPTBN1: developmental delay, impaired speech, and behavioral abnormalities (OMIM:619475, 1/29)
- IDUA: Hurler syndrome (OMIM:607014); Scheie syndrome (OMIM:607016); Hurler syndrome (ORPHA:93473, very frequent)
- NEK9: ARTHROGRYPOSIS, PERTHES DISEASE, AND UPWARD GAZE PALSY (OMIM:614262)
- NALCN: congenital contractures of the limbs and face, hypotonia, and developmental delay (OMIM:616266, 13/14)
- RPGRIP1L: Meckel syndrome (ORPHA:564, frequent)
- DDX3X: Toriello-Carey syndrome (ORPHA:3338, frequent)
- GNB2: neurodevelopmental disorder with hypotonia and dysmorphic facies (OMIM:619503, 1/12)
- YARS1: neurologic, endocrine, and pancreatic disease, multisystem, infantile-onset 2 (OMIM:619418, 2/2)
- SH3PXD2B: Frank-Ter Haar syndrome (OMIM:249420, 17/17)
- DLK1: Temple syndrome due to maternal uniparental disomy of chromosome 14 (ORPHA:96184, occasional)
- EXTL3: Skeletal dysplasia-T-cell immunodeficiency-developmental delay syndrome (ORPHA:508533, occasional); immunoskeletal dysplasia with neurodevelopmental abnormalities (OMIM:617425, 1/7)
- RPGRIP1 (RPGR interacting protein 1): Meckel syndrome (ORPHA:564, frequent)
- GTPBP1: neurodevelopmental disorder with characteristic facial and ectodermal features and tetraparesis 1 (OMIM:620888, 4/4)
- EDN1: Auriculocondylar syndrome (ORPHA:137888, frequent); auriculocondylar syndrome 3 (OMIM:615706)
- LMNA: mandibuloacral dysplasia with type A lipodystrophy (OMIM:248370, 1/1)
- TRMT10A: Primary microcephaly-mild intellectual disability-young-onset diabetes syndrome (ORPHA:391408, occasional)
- LIFR: Stüve-Wiedemann syndrome 1 (OMIM:601559, 12/12)
- RTL1: Temple syndrome due to maternal uniparental disomy of chromosome 14 (ORPHA:96184, occasional)
- KRAS: Cardiofaciocutaneous syndrome (ORPHA:1340, very frequent)
- DPM1: DPM1-CDG (ORPHA:79322, occasional)
- KIF11 (kinesin family member 11): Microcephaly-chorioretinopathy-lymphedema syndrome (ORPHA:2526, occasional)
- BMP2: 20p12.3 microdeletion syndrome (ORPHA:261295, occasional)
- HEATR3: Diamond-Blackfan anemia 21 (OMIM:620072, 1/6)
- FAT4: van Maldergem syndrome 2 (OMIM:615546, 1/1)
- LTBP3: geleophysic dysplasia 3 (OMIM:617809, 1/3)
- STXBP1: 9q33.3q34.11 microdeletion syndrome (ORPHA:495818, very frequent)
- CDC42BPB: Chilton-Okur-Chung neurodevelopmental syndrome (OMIM:619841, 1/14)
- ASXL1: Bohring-Opitz syndrome (ORPHA:97297, frequent)
- GON4L: Li-Takada-Miyake syndrome (OMIM:621212, 2/3)
- TMEM216: Meckel syndrome (ORPHA:564, frequent)
- CDK5: lissencephaly 7 with cerebellar hypoplasia (OMIM:616342, 10/10)
- KDM6B (lysine demethylase 6B): neurodevelopmental disorder with coarse facies and mild distal skeletal abnormalities (OMIM:618505, 5/5)
- ELMO2: Ramon syndrome (ORPHA:3019, very frequent)
- BCKDK: branched-chain keto acid dehydrogenase kinase deficiency (OMIM:614923, 4/21)
- SLC26A2: Diastrophic dysplasia (ORPHA:628, frequent)
- GTPBP2: Jaberi-Elahi syndrome (OMIM:617988, 13/15)
- RNU4-2: neurodevelopmental disorder with hypotonia, brain anomalies, distinctive facies, and absent language (OMIM:620851, 5/50)
- MEG3: Temple syndrome due to maternal uniparental disomy of chromosome 14 (ORPHA:96184, occasional)
- KIDINS220: spastic paraplegia, intellectual disability, nystagmus, and obesity (OMIM:617296, 2/4)
- NRAS: large congenital melanocytic nevus (OMIM:137550)
- PURA: PURA-related severe neonatal hypotonia-seizures-encephalopathy syndrome due to a point mutation (ORPHA:438216, occasional)
- CPE: BDV syndrome (OMIM:619326, 3/3)
- SC5D: Lathosterolosis (ORPHA:46059, frequent)
- EEF1A2 (eukaryotic translation elongation factor 1 alpha 2): autosomal dominant intellectual developmental disorder 38 (OMIM:616393, 1/2)
- GATA4: 8p23.1 microdeletion syndrome (ORPHA:251071, occasional)
- SETD1A: neurodevelopmental disorder with speech impairment and dysmorphic facies (OMIM:619056, 2/15)
- SHANK3: Phelan-McDermid syndrome (OMIM:606232, frequent)
- CSPP1: Meckel syndrome (ORPHA:564, frequent)
- KLHL7: PERCHING syndrome (OMIM:617055, 4/5)
- MAP3K7: cardiospondylocarpofacial syndrome (OMIM:157800, 6/6); Frontometaphyseal dysplasia (ORPHA:1826, frequent); frontometaphyseal dysplasia 2 (OMIM:617137, occasional)
- H1-4: Rahman syndrome (OMIM:617537, 5/5)
- PLCB4 (phospholipase C beta 4): Auriculocondylar syndrome (ORPHA:137888, frequent); auriculocondylar syndrome 2B (OMIM:620458, 3/3)
- TBL1XR1: Pierpont syndrome (OMIM:602342)
- ZNHIT3: PEHO syndrome (ORPHA:2836, very frequent); PEHO syndrome (OMIM:260565)
- EIF2S3: MEHMO syndrome (ORPHA:85282, frequent)
- KCNH1: Zimmermann-Laband syndrome 1 (OMIM:135500, 1/6); Temple-Baraitser syndrome (ORPHA:420561, occasional)
- PIK3CA: Megalencephaly-capillary malformation-polymicrogyria syndrome (ORPHA:60040, frequent); Congenital infiltrating lipomatosis of the face (ORPHA:583097, frequent)
- CRLF1: Cold-induced sweating syndrome 1 (OMIM:272430); Crisponi syndrome (ORPHA:1545, very frequent)
- ELN: Williams-Beuren syndrome (OMIM:194050, frequent)
- WDR19: cranioectodermal dysplasia 4 (OMIM:614378, 1/2); asphyxiating thoracic dystrophy 5 (OMIM:614376, 1/1)
- PIGQ: developmental and epileptic encephalopathy, 77 (OMIM:618548, 1/1)
- PPP1R15B (protein phosphatase 1 regulatory subunit 15B): microcephaly, short stature, and impaired glucose metabolism 2 (OMIM:616817, occasional); Primary microcephaly-mild intellectual disability-young-onset diabetes syndrome (ORPHA:391408, occasional)
- WDR35: cranioectodermal dysplasia 2 (OMIM:613610)
- GPR101: Acromegaly (ORPHA:963, very frequent)
- NOTCH2: acroosteolysis dominant type (OMIM:102500); Hajdu-Cheney syndrome (ORPHA:955, frequent)
- IFT122: cranioectodermal dysplasia 1 (OMIM:218330, 2/2)
- BRAF: Cardiofaciocutaneous syndrome (ORPHA:1340, very frequent)
- SLC35A2: SLC35A2-congenital disorder of glycosylation (OMIM:300896, 1/3)
- CILK1 (ciliogenesis associated kinase 1): Cranioectodermal dysplasia 6 (OMIM:621337, 5/5)
- LMX1B: 9q33.3q34.11 microdeletion syndrome (ORPHA:495818, very frequent)
- HSPG2: Schwartz-Jampel syndrome type 1 (OMIM:255800); Schwartz-Jampel syndrome (ORPHA:800, very frequent)
- STX16: Pseudohypoparathyroidism type 1B (ORPHA:94089, frequent)
- CLCN3: neurodevelopmental disorder with hypotonia and brain abnormalities (OMIM:619512, 2/9)
- SH3BP2: Cherubism (ORPHA:184, very frequent)
- JKAMP: neurodevelopmental disorder with seizures and impaired intellectual and language development (OMIM:621533, 5/5)
- FLNA: Melnick-Needles syndrome (ORPHA:2484, frequent); Frontometaphyseal dysplasia (ORPHA:1826, frequent); Melnick-Needles syndrome (OMIM:309350, 1/1)
- ALPK3: cardiomyopathy, familial hypertrophic 27 (OMIM:618052, 1/1)
- GTF3C3: neurodevelopmental disorder with dysmorphic facies, brain anomalies, and seizures (OMIM:621201, 5/15)
- TXNDC15: Meckel syndrome (ORPHA:564, frequent)
- ZPR1: growth restriction, hypoplastic kidneys, alopecia, and distinctive facies (OMIM:619321, 4/4)
- GNPTAB: Mucolipidosis type III alpha/beta (ORPHA:423461, frequent)
- PSPH: 3-phosphoserine phosphatase deficiency, infantile/juvenile form (ORPHA:79350, occasional)
- MOCS1: sulfite oxidase deficiency due to molybdenum cofactor deficiency type A (OMIM:252150)
- MOCS2: sulfite oxidase deficiency due to molybdenum cofactor deficiency type B1 (OMIM:252160)
- CC2D2A: Meckel syndrome (ORPHA:564, frequent)
- PUF60: 8q24.3 microdeletion syndrome (ORPHA:508488, frequent); 8q24.3 microdeletion syndrome (OMIM:615583, 4/6)
- SLC29A3: H syndrome (ORPHA:168569, occasional)
- TFE3: intellectual developmental disorder, X-linked, syndromic, with pigmentary mosaicism and coarse facies (OMIM:301066, 1/2)
- MLXIPL: Williams-Beuren syndrome (OMIM:194050, frequent)
- TBCE: Autosomal recessive Kenny-Caffey syndrome (ORPHA:93324, frequent)
- CLCF1: Crisponi syndrome (ORPHA:1545, very frequent)

Phenotype: Full cheeks
Increased prominence or roundness of soft tissues between zygomata and mandible.
Identifier: HP:0000293
Synonyms: Apple cheeks; Big cheeks; Increased size of cheeks; Large cheeks
Parent terms: is a Abnormal cheek morphology
